Organism: Mus musculus
Source: Gene Ontology annotations
Aspect: molecular function
Evidence codes: IBA biological aspect of ancestor; IEA electronic annotation; ISO sequence orthology

Genes annotated directly (5):
- Mme (membrane metallo endopeptidase): enables, ISO; IEA
- Ndel1 (nudE neurodevelopment protein 1 like 1): enables, ISO
- Nln (neurolysin (metallopeptidase M3 family)): enables, ISO
- Prep (prolyl endopeptidase): enables, IBA
- Proc (protein C): enables, ISO

GO term: oligopeptidase activity
Catalysis of the hydrolysis of a peptide bond in an oligopeptide, i.e. a molecule containing a small number (2 to 20) of amino acid residues connected by peptide bonds.
Identifier: GO:0070012
Parent terms: is a endopeptidase activity
